neurotrophin signaling pathway
Sus scrofa, Gene Ontology annotations

The series of molecular signals initiated by neurotrophin binding to its receptor on the surface of a target cell, and ending with the regulation of a downstream cellular process, e.g. transcription. Neurotrophins are a family of secreted growth factors that induce the survival, development, and function of neurons.

Identifier: GO:0038179
Synonyms: neurotrophin receptor signaling pathway
Parent terms: is a cell surface receptor signaling pathway; part of cellular response to growth factor stimulus
Child terms with annotated genes: nerve growth factor signaling pathway (6); neurotrophin TRK receptor signaling pathway (5)
Aspect: biological process
Evidence codes: IEA electronic annotation

Genes annotated directly (2):
- NTRK2 (neurotrophic receptor tyrosine kinase 2): involved in, IEA
- NTRK3 (neurotrophic receptor tyrosine kinase 3): involved in, IEA

Further genes annotated to more specific terms (9):
ZFYVE27, NTF4, SHOC2, NTF3, AKT1S1, NGF, HAP1, BDNF, NTRK1
